Organism: Rattus norvegicus
Source: Alliance of Genome Resources disease annotations
Evidence codes: IEA electronic annotation

Associated genes (1):
- Kptn (kaptin (actin binding protein)): implicated via orthology, IEA based on KPTN (Hsa)

Disease: autosomal recessive intellectual developmental disorder 41
An autosomal recessive intellectual developmental disorder that has material basis in homozygous or compound heterozygous mutation in the KPTN gene on chromosome 19q13.
Identifier: DOID:0081206
Synonyms: KPTN-RELATED CONDITION; KPTN-RELATED DISORDERS; MACROCEPHALY-DEVELOPMENTAL DELAY SYNDROME; mental retardation, autosomal recessive 41; MRT41
Parent terms: is a autosomal recessive intellectual developmental disorder
